# ATP5SL

Organism: Homo sapiens
Source: miEAA, NPInter mature

microRNAs (10):
hsa-miR-1321, hsa-miR-135a-3p, hsa-miR-199a-3p, hsa-miR-199b-3p, hsa-miR-210-3p, hsa-miR-2277-3p, hsa-miR-3162-5p, hsa-miR-4302, hsa-miR-575, hsa-miR-940
